Compound: cl-387785
Species: Homo sapiens
Database: DSigDB
Evidence: PubChem bioassay activity

Targets (1):
- STK33 (serine/threonine kinase 33)
